SUPV3L1 (Homo sapiens): relations recorded in MSigDB transcription factor motif sets

SUPV3L1 has its expression controlled by SREBF1.